# ATR (ATR checkpoint kinase)

Organism: Homo sapiens
Source: ChIP-Atlas target genes
Method: ChIP-seq peaks within 1 kb of the transcription start site, averaged over public experiments; at most 1,000 genes are listed

Genes ranked by mean peak score (1000):
MTRNR2L2, RGPD2, RGPD1, MTRNR2L8, MTRNR2L9, EIF4A1, MTRNR2L10, ARL13B, RAB36, MAFA, RSPH1, DMWD, MSH5, XRCC1, PINLYP, TTC23L, SMG7, CFAP36, MAP9, MYADM, PRKCSH, ODAD3, CYTH2, BRCA1, TCTN3,
TMEM67, STOML2, AP1S1, THAP10, MYOF, LRRC49, PES1, MZF1, PSMA5, PCF11, TMEM53, ARMH1, RNF139, CHURC1-FNTB, CHURC1, PTPN13, CCDC30, ZNF473, VRK3, RRP12, RHPN1, NUDT2, KIF24, CCDC146, GOLGB1,
ZC3H10, LENG1, MAP3K14, RUFY1, ING4, DCAF15, QTRT2, CCDC191, PPP2R1A, POLR3H, CHLSN, XPR1, PELI1, RALB, TPCN1, DRC10, IP6K1, FOXJ1, LINS1, ASB7, OXNAD1, DPH3, IPO11, G3BP1, DNAAF3,
PTPN1, CSNK1G1, CBX8, ORAI3, CDK4, ARRDC4, E4F1, DNAH6, HSP90B1, SDE2, PPAN-P2RY11, PPAN, PDCD6, DNAJC16, MBD4, IFT122, WHR1, DXO, P2RX6, THNSL1, TP53BP1, PREPL, LMAN2L, CAMKMT, IFT57,
PROSER3, COPB2, SYT5, EBNA1BP2, CFAP57, TTC7A, MCFD2, ZNF497, CHD4, HSPA1B, UBE2O, AANAT, NUMA1, LRTOMT, SPMAP2L, NCOA5, NUDCD1, PIN1, JAKMIP2, YWHAQ, RFC5, FER, SF1, RFX2, TREX1,
NEMP1, RSPH14, ITGB3BP, EFCAB7, ZSWIM1, CALR3, C19orf44, MAPRE3, TPM3, POLDIP3, IQCH, AAGAB, FAM161B, COQ6, AMPD2, MED25, E2F3, PRKN, PACRG, PPP1R16A, UBE4B, SYVN1, NAA40, CEP41, PMFBP1,
NEK2, PODNL1, AZIN2, TOR2A, FBXW7, EMP1, SYS1, CIMIP6, NAP1L1, LPIN2, TOM1L2, RPN1, DRC3, CFAP276, LETM2, ACAP2, BBS12, ALS2, RPL35A, DRC9, WDR74, TRMT5, SLC38A6, CFAP58, WDR54,
HSPB6, C2orf81, WDR13, PPP1R21, FOXO6, ZNF768, CTU1, UVRAG, CDK20, CDC14A, PEX16, MLEC, SPICE1, PIK3R2, KAT6B, YIPF3, POLR1C, UBXN11, RNF40, PCNX4, CFAP119, ARMC1, PAK4, FUZ, EFHC1,
UTP11, EIF1AD, DCP1B, BANF1, HMGCR, CLASP1, THOP1, OS9, ZNHIT1, TECR, PLOD3, DNAJB1, ZC3H3, CYP46A1, UBFD1, STK32C, POTEF, PIK3R4, LRRC27, EARS2, RTF2, FBXO48, APLF, ATG2A, LY6K,
SPSB3, SHOC2, BBIP1, TMED10, MAPK10, MEA1, KLHDC3, KCTD9, CDCA2, NUTM2E, PARS2, PAIP2B, MAF1, KNTC1, RIMOC1, VPS52, RPS18, DYRK1A, DYNC2LI1, COPZ1, NQO1, DYNLRB2, COPS3, FHIP1B, DHX40,
AP3D1, VCPIP1, JUN, C8orf44-SGK3, ANKRD54, USP54, RFC2, PHOSPHO2, HMGCS1, CFAP210, CCDC107, SKIC2, NELFE, FAM174A, CEP112, FAM185A, COPS4, WWOX, TARS1, ERCC1, SPATA2, TUBA1A, SRFBP1, SPAG16, HEATR6,
FAM161A, CHCHD5, B9D1, AKAP11, ULK4, SSBP2, ELMOD2, CYC1, RFX1, DYNLL1, TCTA, RHOA, DUSP18, SNRPF, SGTA, ABHD2, EIF2S1, ATP6V1D, ARL4A, NGDN, TEPSIN, NDUFAF8, MTMR4, CHCHD3, WDPCP,
PARD6B, MDH1, IFT74, FOXN2, METTL15, KIF18A, CCDC175, TUBD1, RPS6KB1, LRRC23, BTRC, PHC2, LMNA, JAM3, ZNF471, SP2, RGS3, SKA2, RNF5, PRR11, PRCC, KMT5C, FASTKD2, CRNKL1, CFAP61,
AGPAT1, NEK10, LIN52, CFAP73, ALDH6A1, KLHDC10, LIAT1, TSNAXIP1, TMEM232, RANBP10, SPATA13, NAA20, SLC60A2, DNAJC1, BRMS1, ZBTB48, NMT1, MTOR, JUND, FAAP24, DCAKD, CEP89, SDCBP2, RFX3, PPP1R11,
DHX9, CCNT1, ZNF576, PRR3, IRGQ, GNL1, COQ7, SWI5, SSX2IP, SLC25A3, GOLGA2, FZR1, DCAF7, CEP85, ATP5MC1, ADAT1, ZSCAN5A, YLPM1, SPEF1, SIK1B, SIK1, DNAL1, USF3, PIH1D2, NKAPD1,
DNAJC30, DCLRE1B, BUD23, BSG, AP4B1, XAB2, RSPH4A, PWWP2A, PUM1, LRCH4, FBXO24, FAM227A, CBY1, TRIM37, RNF41, PEF1, JMJD8, ATAD2, SPATC1L, HSPA4, FDXR, TOGARAM1, STIP1, MED9, MCM3,
KLHL28, KATNIP, GTF3C1, EIF2B2, DYNC2I1, WDTC1, RAB10, ZBBX, TSEN2, TMEM91, PICK1, DNAH9, B9D2, ZNF446, MMACHC, HYDIN, GTPBP1, GTF2IRD2B, FLAD1, CCDC163, ZCCHC17, USP1, TSPYL4, SNRNP40, SAMD4B,
PIP4P1, MSANTD3, HTRA2, DSTN, DSE, CLCN3, BFSP1, VMP1, RIN1, RBM27, PTRH2, MRPS30, WDR17, UBXN2B, L3MBTL2, CDKN3, ZNF664-RFLNA, ZNF664, TMEM208, SNX17, FBXL9P, EIF2B4, CCDC92, ADPRHL1, TOMM40L,
RAB11B, POTEE, GBF1, CCS, CCDC87, BSDC1, BOLL, ANAPC15, ZNF574, ZNF408, ITFG2, CIPC, ARHGAP1, SIPA1L1, RSPRY1, PSME3IP1, PPME1, PPM1B, MOB3A, IZUMO4, IMP4, EIF2AK3, CENPA, VMA22, C2CD3,
VTA1, VPS13A, UBE2C, NMBR, HGS, ARL16, TRIT1, TIMM44, SCFD2, CHD8, CARS1, TUBE1, RPL9, LIAS, HSPBP1, FAM229B, CSTPP1, ZNF214, TPGS1, SFPQ, PPWD1, NLRP14, NDUFA5, MAP3K3, ESR2,
CENPK, OSCP1, NEU1, MXD1, CCDC13, C12orf57, BAIAP2, WARS2, SMARCD2, SIRT2, NFKBIB, MRPL24, MLH1, JPT1, EPM2AIP1, WDCP, P4HB, NR2F2, VCF2, CABIN1, VCP, UTP3, TBC1D10B, RAB30, MYL11,
DDX39A, COX8A, CENPH, DRC2, ZNF668, ZNF646, USP36, SF3B5, IPO4, ZNF165, TTF2, THADA, SELENOI, RETSAT, GDF5, EPHB3, CEP250, ADGRF3, PSMD3, POLD2, HNRNPF, DCTN3, DAAM1, ANKRD13D, TMEM205,
TCTN2, TCERG1, RBM15, PACRGL, KATNAL2, ENDOV, EMSY, CCDC159, PARD6A, MCCC1, GET3, EFTUD2, CFAP74, CDC5L, DNAAF19, ACD, STK11IP, PCNX3, MEAK7, EIF5A, EHD1, CDV3, ATP7B, AP3M2, ALG11,
AKT2, ZNF324B, NDUFS3, MOK, KBTBD4, ISY1-RAB43, ISY1, CCDC61, SEC14L1, OTUD6B, MCM5, FAM219A, DNAI1, BRWD3, ZNRD2, PHF5A, MRPL38, CEP120, AHI1, ACO2, WFDC3, TRAK1, POLRMT, P4HA1, NUMB,
NDUFS8, MXD4, MINK1, MIDEAS, KIFBP, GRWD1, ERI3, DNTTIP1, CD2BP2, ANKRD42, IFT27, GGA1, FBXO16, CFAP20, CCDC184, PSMC3IP, NAA38, MYH10, KIF23, HM13, GATAD2B, CYB5D1, CFAP54, ANP32E, YWHAZ,
YIF1A, SARNP, ORMDL2, MAPK7, LAMTOR1, HARS2, HARS1, DUSP3, ATF6B, ZNF875, TCP11X2, TCP11X1, POLD3, HEXIM2, AP2A1, ZNF862, UBXN6, TNPO2, SRGAP2C, SMC1A, RIBC1, NF2, RUMY2, CFAP45, TCTN1,
SMPD3, SIX2, POMT2, GSTZ1, FAM204A, FAM110A, DHDDS, DCAF4, IFT38, ADISSP, ASNSD1, ASDURF, ZSWIM2, ZSCAN18, ZNF140, TULP3, TRAPPC6A, SLX1B, SLX1A, SLC25A44, RAB6A, RAB5C, RAB40B, PI4K2A, MCM10,
LOC112694756, GTPBP3, GRPEL2, ERGIC2, E2F8, CHMP7, CHMP4B, BOLA2B, BOLA2, BLOC1S3, BCLAF1, XPC, CDC50A, TBCCD1, RUVBL1, RTL6, PANK2, OTUB1, LSM3, ID1, GRIK5, HYCC1, DNAJB11, DDT, CYB561,
WIPI1, SIK2, RPP38, POLR2B, OSGEP, NOA1, NAA80, MICOS13, HYAL3, HSD11B1L, FAM86B2, DNM2, DDA1, DCUN1D4, APEX1, OSBP, NKIRAS2, MRPL10, LRRC46, INTS9, HMGN2, HMBOX1, DNAJC7, CSNK1G2, ATP5F1B,
ZNF414, WDR93, SENP2, RAB5B, POC5, PMS2, PHB1, PEX11A, KDM8, DDX49, COPE, AIMP2, XRCC6, WDR77, VIRMA, TRDMT1, TPX2, SELENOF, SARAF, PRMT5, MAN1B1, HS2ST1, HMG20B, EP300, ENSA,
DESI1, CSTF1, CCNG2, BCAS3, AURKA, ATP5PB, WBP11, SIRT4, ILF2, HINFP, DAD1, CCPG1, PIERCE2, C12orf60, BANP, ARHGEF17, WBP2, TRMT61B, TRIQK, TRIM36, SLC2A8, SEMA4B, PHB2, NRDC, MTHFD1,
KLHL18, KIF9, KHSRP, ISOC2, IGBP1, FSIP1, FDPS, CANX, BPGM, ZNF547, TTC12, TRAPPC2B, TMEM97, TMEM234, TAF1B, RRM2B, RHBDD2, PCM1, EIF3I, CCDC34, CCDC32, CFAP263, TBC1D31, SRGAP2, SPRING1,
SMU1, RNFT2, RBBP6, RALGAPA1, MCM7, ICE1, FANCI, RUMY1, DNAL4, CCNB1, CBLB, BRK1, AP4M1, ABCB8, TBC1D23, STK36, SFR1, RNF25, RFX5, PBXIP1, MRPS23, MICOS10-NBL1, MICOS10, MAML1, H2BC11,
H2AC11, E2F5, DNAJC24, DCDC1, CEP126, CENPF, TMEM9, RPL22L1, OSER1, CCN3, CACUL1, ARL6, WIPF2, UPF2, TTLL5, TRMT2A, THAP7, SPCS1, RBM23, RANBP1, PRKAR1A, NOL6, NHP2, MED31, LMBRD1,
GTF2IRD2, GLT8D1, FEM1A, ERG28, CLTA, C17orf100, VAMP1, TMEM141, NPC2, ISCA2, GATB, FAM156B, FAM156A, DNAAF8, ANKS3, AMMECR1L, ALG10B, WDR27, TIPRL, DYNLT4, TCP1, SLC25A32, RBM4, PPP1R12B, PNP,
MRPL18, LOC390877, INTS4, HSPH1, GUK1, GTF2F1, DCAF13, CFAP43, C6orf120, HAPSTR1, BTBD19, ZFAND2A, UFD1, TMED8, THBS3, SRSF1, SNX25, SLC25A28, SAP30BP, SAMD15, RPS5, RECQL5, PKP4, PC, NEMF,
MTX1, DNAJC10, CFAP97, CDC45, CCDC148, DEMA1, BCL2L1, BAZ1B, AFTPH, ZBTB18, WBP1, TRAF7, TNKS, TMX4, TMX2, TENT5C, SPRYD3, SPG21, NME7, MED19, BRD10, GTF3C5, GTF3C2, DTNA, DIABLO,
CIC, CDC37, BLZF1, YOD1, USP30, TUT1, THTPA, PYCR3, PRDM4, PMM1, PGAP3, PFKFB2, MSL2, MCC, MAP2K7, LRRC45, HLA-E, ERBB2, EIF2S2, DYNC2H1, DPY19L1, CFAP221, CENPX, CCDC167, YJU2B,
CCAR1, ARL17B, ARL17A, ZNF133, YARS2, TM2D2, STK40, SPEF2, RCC1, RBM14-RBM4, RBM14, POLL, HINT2, HIF1A, FGGY, FBXL13, EEF1AKMT4-ECE2, EEF1AKMT4, DROSHA, DPCD, DENR, CDK5RAP3, CCT5, C5orf22, ATPSCKMT,
ARMC10, ALG3, ADAM9, TTF1, TMEM65, RGL1, MTF1, MIB2, LARS1, LAPTM4A, HSPA12A, HNRNPD, HDGFL2, ENO4, EEF2KMT, DDTL, CNPY3, CDC20, BTG1, ATG9A, ARPC5, ANKZF1, ZNF627, VCL, UBB
